quinpirole
Homo sapiens, Probes & Drugs

Targets (21):
- ADRB2 (adrenoceptor beta 2): cellular pActivity 4.0
- ALOX15 (arachidonate 15-lipoxygenase): biochemical pActivity 5.0
- BLM (BLM RecQ like helicase): biochemical pActivity 8.48
- CHRM1 (cholinergic receptor muscarinic 1): biochemical pActivity 5.65
- CYP1A2 (cytochrome P450 family 1 subfamily A member 2): biochemical pActivity 4.5
- CYP2C19 (cytochrome P450 family 2 subfamily C member 19): biochemical pActivity 5.0
- DRD1 (dopamine receptor D1): inhibitor; biochemical pActivity 4.1; cellular pActivity 5.06
- DRD2 (dopamine receptor D2): agonist, inhibitor; biochemical pActivity 6.3; cellular pActivity 7.18
- DRD3 (dopamine receptor D3): agonist, inhibitor; biochemical pActivity 7.2; cellular pActivity 8.28
- DRD4 (dopamine receptor D4): agonist, inhibitor; biochemical pActivity 7.5; cellular pActivity 7.98
- GRM5 (glutamate metabotropic receptor 5): cellular pActivity 8.72
- HTR1A (5-hydroxytryptamine receptor 1A): agonist; biochemical pActivity 5.8
- HTR2A (5-hydroxytryptamine receptor 2A): agonist; biochemical pActivity 5.25; cellular pActivity 4.6
- HTR2B (5-hydroxytryptamine receptor 2B): agonist; biochemical pActivity 5.75
- HTR2C (5-hydroxytryptamine receptor 2C): agonist; biochemical pActivity 5.25
- KMT2A (lysine methyltransferase 2A): biochemical pActivity 4.4
- LMNA (lamin A/C): biochemical pActivity 7.02
- MEN1 (menin 1): biochemical pActivity 4.4
- TDP1 (tyrosyl-DNA phosphodiesterase 1): biochemical pActivity 6.55
- THRB (thyroid hormone receptor beta): biochemical pActivity 4.45
- TSHR (thyroid stimulating hormone receptor): biochemical pActivity 5.2
